ubiquitin-ubiquitin ligase activity (GO:0034450)
Homo sapiens, miEAA, GO Annotations indirect mature

microRNAs (264):
hsa-miR-29b-3p, hsa-miR-194-5p, hsa-miR-150-5p, hsa-miR-6826-3p, hsa-miR-6748-5p, hsa-miR-6851-5p, hsa-miR-6855-3p, hsa-miR-1233-3p, hsa-miR-6797-5p, hsa-miR-329-3p, hsa-miR-4668-5p, hsa-miR-519d-3p, hsa-miR-3136-5p, hsa-miR-6878-5p, hsa-miR-514a-5p, hsa-miR-6785-5p, hsa-miR-1251-3p, hsa-miR-3662, hsa-miR-4265, hsa-miR-4322, hsa-miR-6759-3p, hsa-miR-6825-5p, hsa-miR-580-3p, hsa-miR-6769a-5p, hsa-miR-410-3p,
hsa-miR-520d-3p, hsa-miR-6799-5p, hsa-miR-9-5p, hsa-miR-4495, hsa-miR-2681-5p, hsa-miR-6499-3p, hsa-miR-7111-5p, hsa-miR-32-3p, hsa-miR-6133, hsa-miR-1827, hsa-miR-1253, hsa-miR-4769-5p, hsa-miR-4296, hsa-miR-6129, hsa-miR-498-5p, hsa-miR-6745, hsa-miR-372-3p, hsa-miR-5698, hsa-miR-6756-3p, hsa-miR-4759, hsa-miR-4648, hsa-miR-330-5p, hsa-miR-186-3p, hsa-miR-24-3p, hsa-miR-3926,
hsa-miR-6760-5p, hsa-miR-146b-5p, hsa-miR-4537, hsa-miR-423-3p, hsa-miR-29b-2-5p, hsa-miR-619-5p, hsa-miR-520h, hsa-miR-4476, hsa-miR-6516-5p, hsa-miR-224-5p, hsa-miR-5087, hsa-miR-6783-5p, hsa-miR-374a-5p, hsa-miR-3940-3p, hsa-miR-6729-5p, hsa-miR-6823-3p, hsa-miR-4700-3p, hsa-miR-122-5p, hsa-miR-607, hsa-miR-296-3p, hsa-miR-6875-3p, hsa-miR-140-3p, hsa-miR-26b-5p, hsa-miR-4731-5p, hsa-miR-146a-5p,
hsa-miR-6127, hsa-miR-1250-3p, hsa-miR-7703, hsa-miR-6869-5p, hsa-miR-4483, hsa-miR-190a-3p, hsa-miR-302a-3p, hsa-miR-379-3p, hsa-miR-6778-3p, hsa-miR-4667-3p, hsa-miR-4485-3p, hsa-miR-637, hsa-miR-3163, hsa-miR-6880-5p, hsa-miR-15a-5p, hsa-miR-4775, hsa-miR-6798-3p, hsa-miR-374a-3p, hsa-let-7a-5p, hsa-miR-7155-5p, hsa-miR-455-3p, hsa-miR-340-5p, hsa-miR-6855-5p, hsa-miR-6857-3p, hsa-miR-578,
hsa-miR-3664-3p, hsa-miR-3127-3p, hsa-miR-6506-5p, hsa-miR-20a-5p, hsa-miR-6845-3p, hsa-miR-1233-5p, hsa-miR-31-5p, hsa-miR-4668-3p, hsa-miR-331-3p, hsa-miR-1343-5p, hsa-miR-186-5p, hsa-miR-6870-5p, hsa-miR-660-5p, hsa-miR-6134, hsa-miR-374b-5p, hsa-miR-520b-3p, hsa-miR-5187-3p, hsa-miR-218-2-3p, hsa-miR-20b-5p, hsa-miR-92a-2-5p, hsa-miR-3924, hsa-miR-6766-5p, hsa-miR-363-5p, hsa-miR-302c-3p, hsa-miR-411-3p,
hsa-miR-5197-3p, hsa-miR-512-3p, hsa-miR-380-3p, hsa-miR-1197, hsa-miR-29a-3p, hsa-miR-6763-5p, hsa-miR-520c-3p, hsa-miR-337-5p, hsa-miR-1182, hsa-miR-4436a, hsa-miR-4700-5p, hsa-miR-20a-3p, hsa-let-7b-5p, hsa-miR-4728-5p, hsa-miR-3671, hsa-miR-6744-3p, hsa-miR-5692a, hsa-miR-6892-3p, hsa-miR-92a-3p, hsa-miR-100-5p, hsa-miR-4513, hsa-miR-873-5p, hsa-miR-302d-3p, hsa-miR-15b-5p, hsa-miR-6769b-5p,
hsa-miR-501-5p, hsa-miR-3689d, hsa-miR-758-5p, hsa-miR-1178-3p, hsa-miR-106b-5p, hsa-miR-193b-3p, hsa-miR-21-5p, hsa-miR-6807-5p, hsa-miR-4446-5p, hsa-miR-3934-3p, hsa-miR-600, hsa-miR-7847-3p, hsa-miR-27b-3p, hsa-miR-2276-5p, hsa-miR-6878-3p, hsa-miR-4516, hsa-miR-6086, hsa-miR-520a-3p, hsa-miR-34b-3p, hsa-miR-6759-5p, hsa-miR-491-5p, hsa-miR-3175, hsa-miR-4723-5p, hsa-miR-4510, hsa-miR-3179,
hsa-miR-377-5p, hsa-miR-500a-5p, hsa-miR-1225-3p, hsa-miR-22-3p, hsa-miR-3202, hsa-miR-6765-5p, hsa-miR-8063, hsa-miR-302b-3p, hsa-miR-6507-5p, hsa-miR-149-3p, hsa-miR-6883-5p, hsa-miR-155-5p, hsa-miR-335-5p, hsa-miR-1-3p, hsa-miR-155-3p, hsa-miR-5589-5p, hsa-miR-6731-5p, hsa-miR-222-3p, hsa-miR-548e-5p, hsa-miR-1304-5p, hsa-miR-633, hsa-miR-4757-5p, hsa-miR-4762-5p, hsa-miR-659-3p, hsa-miR-326,
hsa-miR-195-5p, hsa-miR-2114-3p, hsa-miR-302e, hsa-miR-8085, hsa-miR-3679-3p, hsa-miR-193b-5p, hsa-miR-6794-5p, hsa-miR-6794-3p, hsa-miR-520e-3p, hsa-miR-30a-5p, hsa-miR-939-5p, hsa-miR-27a-3p, hsa-miR-520g-3p, hsa-miR-526b-3p, hsa-miR-6756-5p, hsa-miR-135b-5p, hsa-miR-6130, hsa-miR-8089, hsa-miR-584-5p, hsa-miR-4639-3p, hsa-miR-651-3p, hsa-miR-376a-5p, hsa-miR-5703, hsa-miR-125a-5p, hsa-miR-4654,
hsa-miR-188-3p, hsa-miR-6796-5p, hsa-miR-151a-5p, hsa-miR-362-3p, hsa-miR-1293, hsa-miR-16-5p, hsa-miR-106a-5p, hsa-miR-4670-3p, hsa-miR-7151-3p, hsa-miR-5000-3p, hsa-miR-505-3p, hsa-miR-17-5p, hsa-miR-6083, hsa-miR-215-5p, hsa-miR-6876-5p, hsa-miR-668-3p, hsa-miR-484, hsa-miR-377-3p, hsa-miR-373-3p, hsa-miR-4753-5p, hsa-miR-4716-3p, hsa-miR-6778-5p, hsa-miR-3141, hsa-miR-1178-5p, hsa-miR-3150a-3p,
hsa-miR-192-5p, hsa-miR-500a-3p, hsa-miR-3148, hsa-miR-6885-3p, hsa-miR-1249-5p, hsa-miR-3170, hsa-miR-135a-5p, hsa-miR-29c-3p, hsa-miR-4434, hsa-miR-642a-5p, hsa-miR-4667-5p, hsa-miR-4439, hsa-miR-1247-3p, hsa-miR-93-5p
